Organism: Rattus norvegicus
Source: Gene Ontology annotations
Aspect: biological process
Evidence codes: IBA biological aspect of ancestor; IDA direct assay; ISO sequence orthology

Genes annotated directly (8):
- Enpp1 (ectonucleotide pyrophosphatase/phosphodiesterase 1): involved in, ISO
- Ano6 (anoctamin 6): acts upstream of or within, ISO
- Lep (leptin): involved in, IDA PMID:21353474
- Phospho1 (phosphoethanolamine/phosphocholine phosphatase 1): acts upstream of or within, ISO | involved in, IBA
- Ccdc154 (coiled-coil domain containing 154): acts upstream of or within, ISO | involved in, IBA
- Igf1 (insulin-like growth factor 1): involved in, ISO
- Ift80 (intraflagellar transport 80): acts upstream of or within, ISO
- Snx10 (sorting nexin 10): acts upstream of or within, ISO

GO term: bone mineralization involved in bone maturation
The deposition of hydroxyapatite, involved in the progression of the skeleton from its formation to its mature state.
Identifier: GO:0035630
Parent terms: is a bone mineralization; part of ossification involved in bone maturation
